Hm syndrome
Homo sapiens, Enrichr library Rare Diseases GeneRIF Gene Lists

Set type: genes associated with a disease
Resource: https://www.ncbi.nlm.nih.gov/gene/about-generif

Genes (37):
ABCG2, ADIPOQ, ALMS1, APC, ATP7A, BDNF, CYP2C19, DYSF, EPAS1, FGFR2, GRN, HESX1, HRAS, IFNGR1, IL7R, KMT2A, LHX4, LMNA, MAML2, MAPT, MIR155, MLH1, MUC1, NFKB2, PPARG,
PROKR2, PRRT2, PTEN, RORB, SERPINE1, SKIC3, SLC2A1, SLC2A3, STRA6, STXBP1, TBX1, TNFSF12
